# rhabdomere R8

Organism: Drosophila melanogaster
Source: Alliance of Genome Resources curated wild-type expression

Any rhabdomere (FBbt:00004212) that is part of some photoreceptor cell R8 (FBbt:00004227).

Genes expressed here (3):
- fra (frazzled): (pupal stage P7, immunohistochemistry) PMID:22794263; (pharate adult stage P8, immunohistochemistry) PMID:22794263
- Rh6 (Rhodopsin 6): (adult stage, immunohistochemistry) PMID:10441750
- Wnt4 (Wnt oncogene analog 4): (pupal stage, in situ reporter) PMID:33149298; (adult stage, in situ reporter) PMID:33149298

Identifier: FBbt:00004228
Parent terms: is a rhabdomere of eye photoreceptor cell; part of photoreceptor cell R8
